GO term: 3',5'-cyclic-AMP phosphodiesterase activity
Species: Xenopus tropicalis
Database: Gene Ontology annotations
Description: Catalysis of the reaction: 3',5'-cyclic AMP + H2O = AMP + H+.
Identifier: GO:0004115
Synonyms: 3',5' cAMP-specific phosphodiesterase activity; 3',5'-cAMP-specific phosphodiesterase activity; 3',5'-cyclic-AMP-specific phosphodiesterase activity; adenosine 3',5'-cyclophosphate-specific phosphodiesterase activity; cAMP-specific phosphodiesterase activity; cyclic AMP-specific phosphodiesterase activity
Parent terms: is a 3',5'-cyclic-nucleotide phosphodiesterase activity
Child terms with annotated genes: calmodulin-activated dual specificity 3',5'-cyclic-GMP, 3',5'-cyclic-AMP phosphodiesterase activity (3)
Aspect: molecular function
Evidence codes: IBA biological aspect of ancestor; IEA electronic annotation

Genes annotated directly (2):
- pde11a (phosphodiesterase 11A): enables, IEA
- pde1c (phosphodiesterase 1C): enables, IEA

Genes annotated directly: enables, IEA; IBA (8):
pde8a, pde4b, pde4d, pde8b, pde7a, pde4a, pde7b, pde4c

Genes annotated directly: enables, IBA (10):
pde6b, pde10a, pde2a, pde6a, pde5a, pde9a, pde3a, pde9al, pde6c, pde3b

Further genes annotated to more specific terms (2):
- pde1a (phosphodiesterase 1A)
- pde1b (phosphodiesterase 1B)
